HHEX (hematopoietically expressed homeobox)
Homo sapiens, ChEA3 tissue library, osteoblast

Content: genes co-expressed with the factor in samples of this tissue

Co-expressed genes (300):
TCEAL7 GPX1P1 TNFSF10 RAB38 NCBP2AS2 ETV7 BATF3 CYBA PLSCR1 CMPK2 GALK1 NTHL1 IFNB1 ZNHIT2 CXCL11 RNASEH2C IFIT2 EIF4BP7 RP4-765C7.2 IFIH1 CUTA COMMD1 DLK2 MAP1LC3B2 IGFLR1
EEF1A1P9 MCAT PNKD HMSD PSME2 EXOSC7 MACROD1 UBBP4 YDJC COMMD4 DPM3 RPP25L UQCRFS1P1 VAMP5 PSMB9 PSMB8 UBE2SP2 KHK LIPE ATP5MF GPSM3 RHEBL1 H2AJ KANK3 TUSC2
DHPS IFI35 RPIA IRF7 APOBEC3F RAMP2 IFITM1 FAM241B NUDT5 PSME2P2 CNFN RPL14P1 TIMM17B RPS9 AC016712.2 KHDC1 AQP5 DNAJC17 AC241585.1 TMEM205 ISCA2 MRPS34 FSD1 ITFG2 PHYHD1
EEF1A1P6 FTH1P7 MPND MRPS26 RPS15 TRAPPC2L AIP CR1L BCL2A1 RPS29 ETNK2 RP11-196I18.3 SAMHD1 RXRG CCDC85B SYNGR1 LSM6 THYN1 GLS2 IFI44 MRPL41 MVB12A MTLN IFIT1 TM7SF2
PYCARD HEXIM2 TNNI3 STX10 COCH TRMT112 PEX39 ISG15 TBCC MRPL34 COA3 DEFT1P TACO1 BEX3 ENKD1 ACOT8 RPL36 PRTFDC1 CRLF2 THAP7 ZNF511 MRPL28 UCK1 TARBP2 CLMB
GPX1 EIF3G ECSCR OXLD1 TTC9C ELP5 CCL3 TSFM BEX2 POLR2F MRM3 RPL27 GBP1P1 SAC3D1 KRT78 GADD45GIP1 GSTP1 POLR2L MT1A OR2B6 DNPH1 RPA3 PHKG2 GFER KLRC2
OAS1 CYC1 CKS2 ZNF581 BCL2L12 GSDMD PPP1R35 PPIH MRPL43 OTUB1 ATP5MC1 RPS10 ATP5MC2 NDUFS7 MRPL11 PFDN5 DMAC1 RPS16 RANBP1 NUP37 TRIM14 B9D1 RPL18 MRPL16 PIM2
EXOSC4 MRPL12 TREX1 MRPL52 IFIT3 NAT14 NOSIP SIVA1 EMC9 DHDH SDHAF2 PSMB10 PQBP1 VNN2 HERC5 EMC3-AS1 SNAP25 RPS28 SUPT4H1 TSEN54 BID AC125232.1 POLR1H CCL7 POLE4
BUB3 GPR87 NMRAL1 ZDHHC12 SNRPD2 AC245100.1 RNF5 WFDC2 GPR3 RIGI TMEM52 SPR MRPL46 ATP5MG PHF19 PHPT1 NDUFAF3 MRPL10 MESP1 ART5 NEURL3 SMPDL3B MIF PI3 NDUFA3
PPP2R3B CIDEA RP11-343H5.4 RPL38 CARD16 B2M UBXN1 RPL18A NDUFB10 RPP21 PLAAT4 MRPL2 CXCL5 PIN1 POLR2I PSMB3 RPS11 MZT2A CKS1B NAA38 UQCC3 STOML2 NDUFS3 FAHD2A PADI3
DUT IFI27L2 GNA15 RGS10 COPS9 TMEM53 IFI27L1 COX5B C1QL4 CFAP119 NDUFB11 LGALS1 FAU NDUFA13 S100A3 RPLP2 ETHE1 ENDOG GET3 LY6E PRDX2 APOC1 CUEDC2 SERPINB4 H2BC9
PHB1 RPL35 CENPN MRPS23 PIH1D1 RBMX2 H2BC19P USF1 TRIM51 SNAPIN CRYBG2 FBXL15 LAMTOR4 HROB POLR1C NDUFA2 GEMIN7 CDC25C UQCRQ NOL12 COX4I1 GNG11 PGP DNPEP RPS14
